Organism: Xenopus tropicalis
Source: Alliance of Genome Resources disease annotations
Evidence codes: IEA electronic annotation

Associated genes (1):
- col4a5 (collagen, type IV, alpha 5): implicated via orthology, IEA based on COL4A5 (Hsa), Col4a5 (Mmu)

Disease: X-linked Alport syndrome
An Alport syndrome that has material basis in mutation in the gene encoding the alpha-5 chain of basement membrane collagen type IV (COL4A5).
Identifier: DOID:0110034
Synonyms: ALPORT SYNDROME 1; ALPORT SYNDROME 1, X-LINKED RECESSIVE; ATS; ATS1; COL4A5-RELATED CONDITION; COL4A5-RELATED DISORDERS
Parent terms: is a X-linked dominant disease; is a Alport syndrome; is a Deafness
